microRNA set: positive regulation of endothelial cell migration
Species: Mus musculus
Database: miEAA, miRPathDB GO Biological process mature

microRNAs (2):
- mmu-miR-142a-5p
- mmu-miR-186-5p
